Notiomys edwardsii: curated Gene Ontology annotations
Source: UniProt-GOA
Evidence codes: ISS sequence or structural similarity

NADH dehydrogenase (ubiquinone) activity (molecular function, GO:0008137)
- MT-ND3 (NADH-ubiquinone oxidoreductase chain 3): enables, ISS

mitochondrial inner membrane (cellular component, GO:0005743)
- MT-ND3: located in, ISS

mitochondrial electron transport, NADH to ubiquinone (biological process, GO:0006120)
- MT-ND3: involved in, ISS
